Gene list: HLE
Species: Homo sapiens
Database: Harmonizome dataset Sanger Dependency Map Cancer Cell Line Proteomics
Link: https://cellmodelpassports.sanger.ac.uk/passports/SIDM00064
Set type: cell line
Association: gene-cell line associations by differential expression of genes across cell lines
Measurement: protein expression by mass spectrometry

Higher abundance (100):
PWP1, UTP14A, MPHOSPH10, LDLR, SLC38A2, WDHD1, MACF1, RRS1, NDUFAF3, PLCB4, LETM1, RRP9, REEP5, NHP2, PGRMC2, RER1, MRPL53, ELOF1, NOTCH2, RBM4, EXOSC1, C11orf98, DNTTIP2, FTSJ3, LRRC7,
SLC39A10, NPM1, FLNC, EEA1, COA4, UTP3, COA3, USP36, AMFR, SLC4A7, CCDC137, ISCU, GRPEL1, MRPS11, WDR74, GNL3, RBMX2, MICB, KIF20A, POLR1E, LARP4, RBPMS, PEX14, CEP57, PSAP,
DDX10, AATF, GOSR2, CD151, ACADL, RRP8, DHX33, CCDC86, GRB7, EIF6, NDUFAF2, HIF1AN, BANF1, MRPL12, RPS19P3, RRAS, DAG1, RSL24D1, HNRNPA1, EPN3, NOP16, AHSG, HSPA9, GNL3L, TOMM6,
HSPA13, LLPH, KIF1C, ERLIN1, CANX, COA7, COX20, GFER, MPHOSPH8, STX7, CHMP6, MTR, RRP36, ZNF384, LNPEP, HMGA2, WDR36, NRAS, DDX41, HNRNPAB, LOC105373020, HCCS, SLC27A3, MRPL10, SRFBP1

Lower abundance (98):
ACO1, ADIRF, AGO4, AP3B1, ARFRP1, ARGLU1, ARIH1, ASPM, AUH, CAMSAP3, CHURC1, CKS1B, CLDN12, CREG1, DCUN1D1, DENND4C, DESI1, DNAJC2, DTNBP1, DUSP23, DYNLT1, EGLN1, EIF2B4, EPM2AIP1, FILIP1,
GALNS, GFM1, GFPT1, GLMN, GLUL, GSK3B, HADH, HEATR5B, HNF1B, HSD17B8, HSPA14, INTS9, IPO11, KATNAL1, KIFAP3, KRT75, LARP1B, LCP2, LRRC37A5P, LRRC4B, LRRFIP1, MCCC1, MICALL2, MTFP1, MYO18A,
NNT, PARP14, PCCB, PDE4DIP, PDXK, PFKL, PPP3CA, PPP6C, PPP6R1, PSPH, PTMA, PTPN12, RAB2B, RBM26, RNPEP, RNY3P9, S100A16, SASH3, SDE2, SEC61A1, SEPHS1, SET, SF3A2, SLC6A3, SLCO4A1,
SMARCA4, SORD, SP110, SPAG1, STAT6, TPP2, TRMT1, TUBGCP2, TUT1, UBL4A, UGP2, USE1, VAMP8, VMP1, VRK3, VTI1A, WASH6P, WDR89, WFIKKN2, XPO4, ZNF146, ZNF516, ZNF740
